Organism: Homo sapiens
Source: MSigDB 2026.2.Hs, GO molecular function

Members (5):
- FIG4 (FIG4 phosphoinositide 5-phosphatase)
- INPP5F (inositol polyphosphate-5-phosphatase F)
- SACM1L (SAC1 like phosphatidylinositide phosphatase)
- SYNJ1 (synaptojanin 1)
- SYNJ2 (synaptojanin 2)

Gene set: GOMF_PHOSPHATIDYLINOSITOL_4_PHOSPHATE_PHOSPHATASE_ACTIVITY
phosphatidylinositol-4-phosphate phosphatase activity
Exact source: GO:0043812
